GJA8 (Homo sapiens): relations recorded in curated interaction databases

GJA8 interacts with ABL1 (IntAct/BioGRID) [PMID 32296183]; ACKR2 (IntAct/BioGRID) [PMID 32296183]; AGR2 (BioGRID) [PMID 30575818]; APOA2 (IntAct/BioGRID) [PMID 32296183]; APOD (IntAct/BioGRID) [PMID 32296183]; APOL3 (IntAct/BioGRID) [PMID 32296183]; AQP4 (IntAct/BioGRID) [PMID 32296183]; ARL6IP6 (IntAct/BioGRID) [PMID 32296183]; ATP6V0B (IntAct/BioGRID) [PMID 32296183]; C1GALT1 (BioGRID) [PMID 32296183]; C2CD2L (IntAct/BioGRID) [PMID 32296183]; C3orf52 (IntAct/BioGRID) [PMID 32296183]; CCDC167 (IntAct/BioGRID) [PMID 32296183]; CCL4 (IntAct/BioGRID) [PMID 32296183]; CCNF (BioGRID) [PMID 33729478]; CD53 (IntAct/BioGRID) [PMID 32296183]; CIAO2A (IntAct/BioGRID) [PMID 32296183]; CLDN19 (IntAct/BioGRID) [PMID 32296183]; CLDN4 (IntAct/BioGRID) [PMID 32296183]; CLEC1A (IntAct/BioGRID) [PMID 32296183]; CLN6 (IntAct/BioGRID) [PMID 32296183]; COX20 (IntAct/BioGRID) [PMID 32296183]; CTXN3 (IntAct/BioGRID) [PMID 32296183]; CXCL16 (BioGRID) [PMID 32296183]; CYBC1 (IntAct/BioGRID) [PMID 32296183].
GJA8 interacts with CYP4F2 (IntAct/BioGRID) [PMID 32296183]; DEFB121 (IntAct/BioGRID) [PMID 32296183]; DNASE1L2 (BioGRID) [PMID 33961781]; DOLK (IntAct/BioGRID) [PMID 32296183]; ERMP1 (IntAct/BioGRID) [PMID 32296183]; FAM3C (BioGRID) [PMID 33961781]; FDFT1 (IntAct/BioGRID) [PMID 32296183]; FGFR1 (BioGRID) [PMID 33961781]; FXYD6 (IntAct/BioGRID) [PMID 32296183]; GIMAP1 (IntAct/BioGRID) [PMID 32296183]; GIMAP5 (IntAct/BioGRID) [PMID 32296183]; GJA1 (BioGRID) [PMID 33961781]; GJB2 (IntAct/BioGRID) [PMID 32296183]; GPR108 (IntAct/BioGRID) [PMID 32296183]; GPR151 (IntAct/BioGRID) [PMID 32296183]; GPR61 (IntAct/BioGRID) [PMID 32296183]; GPRC5B (BioGRID) [PMID 33961781]; GPRC5C (BioGRID) [PMID 33961781]; GUCA2A (IntAct/BioGRID) [PMID 32296183]; HMOX1 (BioGRID) [PMID 33961781]; IGFBP5 (IntAct/BioGRID) [PMID 32296183]; INSIG2 (IntAct/BioGRID) [PMID 32296183]; ITGAM (IntAct/BioGRID) [PMID 32296183]; KIR2DL3 (IntAct/BioGRID) [PMID 32296183]; LAPTM4B (IntAct/BioGRID) [PMID 32296183].
GJA8 interacts with LAT (IntAct/BioGRID) [PMID 32296183]; LEMD3 (BioGRID) [PMID 33961781]; LEPROTL1 (IntAct/BioGRID) [PMID 32296183]; LHFPL5 (IntAct/BioGRID) [PMID 32296183]; LRRC8A (BioGRID) [PMID 33961781]; MAL (IntAct/BioGRID) [PMID 32296183]; MALL (IntAct/BioGRID) [PMID 32296183]; MAP1LC3B (BioGRID) [PMID 32272685]; MARCHF2 (IntAct/BioGRID) [PMID 32296183]; MFSD11 (IntAct/BioGRID) [PMID 32296183]; MFSD6 (IntAct/BioGRID) [PMID 32296183]; MGST2 (IntAct/BioGRID) [PMID 32296183]; MIP (HPRD) [PMID 9664032]; MS4A13 (IntAct/BioGRID) [PMID 32296183]; MT-ND4 (BioGRID) [PMID 33961781]; NDUFA12 (BioGRID) [PMID 33961781]; NDUFB3 (BioGRID) [PMID 33961781]; NDUFB5 (BioGRID) [PMID 33961781]; NDUFB6 (BioGRID) [PMID 33961781]; NDUFB8 (BioGRID) [PMID 33961781]; NDUFB9 (BioGRID) [PMID 33961781]; NDUFC2 (BioGRID) [PMID 33961781]; NDUFS4 (BioGRID) [PMID 33961781]; NDUFV3 (BioGRID) [PMID 33961781]; OLFM4 (BioGRID) [PMID 33961781].
GJA8 interacts with ORMDL2 (IntAct/BioGRID) [PMID 32296183]; OTOP2 (IntAct/BioGRID) [PMID 32296183]; P2RY13 (IntAct/BioGRID) [PMID 32296183]; PGAP2 (IntAct/BioGRID) [PMID 32296183]; PLN (IntAct/BioGRID) [PMID 32296183]; PMP22 (IntAct/BioGRID) [PMID 32296183]; PNLIPRP1 (IntAct/BioGRID) [PMID 32296183]; PRAF2 (IntAct/BioGRID) [PMID 32296183]; PROKR2 (IntAct/BioGRID) [PMID 32296183]; PSME1 (BioGRID) [PMID 33961781]; PSME2 (BioGRID) [PMID 33961781]; PTPRN (IntAct/BioGRID) [PMID 32296183]; QRFPR (IntAct/BioGRID) [PMID 32296183]; REEP6 (IntAct/BioGRID) [PMID 32296183]; RNF152 (IntAct/BioGRID) [PMID 32296183]; RUSF1 (IntAct/BioGRID) [PMID 32296183]; RXFP4 (IntAct/BioGRID) [PMID 32296183]; S1PR5 (IntAct/BioGRID) [PMID 32296183]; SCARF1 (IntAct/BioGRID) [PMID 32296183]; SEC22B (IntAct/BioGRID) [PMID 32296183]; SEC22C (IntAct/BioGRID) [PMID 32296183]; SEC23A (IntAct/BioGRID) [PMID 32296183]; SELENOT (BioGRID) [PMID 33961781]; SFTPC (IntAct/BioGRID) [PMID 32296183]; SLC13A2 (IntAct/BioGRID) [PMID 32296183].
GJA8 interacts with SLC13A5 (IntAct/BioGRID) [PMID 32296183]; SLC16A12 (IntAct/BioGRID) [PMID 32296183]; SLC16A13 (IntAct/BioGRID) [PMID 32296183]; SLC16A3 (IntAct/BioGRID) [PMID 32296183]; SLC29A1 (BioGRID) [PMID 33961781]; SLC30A3 (IntAct/BioGRID) [PMID 32296183]; SLC35A4 (IntAct/BioGRID) [PMID 32296183]; SLC35F1 (IntAct/BioGRID) [PMID 32296183]; SLC35F6 (IntAct/BioGRID) [PMID 32296183]; SLC38A4 (IntAct/BioGRID) [PMID 32296183]; SLC38A7 (IntAct/BioGRID) [PMID 32296183]; SLC39A2 (IntAct/BioGRID) [PMID 32296183]; SLC39A7 (IntAct/BioGRID) [PMID 32296183]; SLC39A9 (IntAct/BioGRID) [PMID 32296183]; SLC52A1 (IntAct/BioGRID) [PMID 32296183]; SLC66A1 (IntAct/BioGRID) [PMID 32296183]; SLC66A2 (IntAct/BioGRID) [PMID 32296183]; SLC7A2 (BioGRID) [PMID 33961781]; SLC8A3 (IntAct/BioGRID) [PMID 32296183]; SMCO4 (IntAct/BioGRID) [PMID 32296183]; SMIM1 (IntAct/BioGRID) [PMID 32296183]; SNX25 (BioGRID) [PMID 33961781]; STX12 (BioGRID) [PMID 33961781]; STX1B (IntAct/BioGRID) [PMID 32296183]; STX7 (BioGRID) [PMID 33961781].
GJA8 interacts with STX8 (IntAct/BioGRID) [PMID 32296183]; STXBP1 (BioGRID) [PMID 33961781]; THSD7B (IntAct/BioGRID) [PMID 32296183]; TJP1 (BioGRID/HPRD) [PMID 12808044]; TMBIM6 (IntAct/BioGRID) [PMID 32296183]; TMEM100 (IntAct/BioGRID) [PMID 32296183]; TMEM107 (IntAct/BioGRID) [PMID 32296183]; TMEM121 (IntAct/BioGRID) [PMID 32296183]; TMEM128 (IntAct/BioGRID) [PMID 32296183]; TMEM147 (IntAct/BioGRID) [PMID 32296183]; TMEM182 (IntAct/BioGRID) [PMID 32296183]; TMEM239 (IntAct/BioGRID) [PMID 32296183]; TMEM242 (IntAct/BioGRID) [PMID 32296183]; TMEM243 (IntAct/BioGRID) [PMID 32296183]; TMEM42 (IntAct/BioGRID) [PMID 32296183]; TMEM45A (IntAct/BioGRID) [PMID 32296183]; TMEM60 (IntAct/BioGRID) [PMID 32296183]; TMEM65 (IntAct/BioGRID) [PMID 32296183]; TMEM72 (IntAct/BioGRID) [PMID 32296183]; TMEM86B (IntAct/BioGRID) [PMID 32296183]; TSPAN33 (IntAct/BioGRID) [PMID 32296183]; TTYH3 (BioGRID) [PMID 33961781]; TUBA3C (BioGRID) [PMID 33961781]; TWSG1 (IntAct/BioGRID) [PMID 32296183]; UBXN8 (IntAct/BioGRID) [PMID 32296183].
GJA8 interacts with UNC93A (IntAct/BioGRID) [PMID 32296183]; UPK1B (IntAct/BioGRID) [PMID 32296183]; VAMP5 (IntAct/BioGRID) [PMID 32296183]; YIF1A (IntAct/BioGRID) [PMID 32296183]; YIPF6 (IntAct/BioGRID) [PMID 32296183].